# apobec3b

Organism: Homo sapiens
Source: Harmonizome dataset GeneRIF Biological Term Annotations
Set type: biological term
Association: gene-biological term associations from literature-supported statements describing functions of genes
Measurement: association by literature curation

apolipoprotein B mRNA editing enzyme, catalytic polypeptide-like 3B. This gene is a member of the cytidine deaminase gene family. It is one of seven related genes or pseudogenes found in a cluster, thought to result from gene duplication, on chromosome 22. Members of the cluster encode proteins that are structurally and functionally related to the C to U RNA-editing cytidine deaminase APOBEC1. It is thought that the proteins may be RNA editing enzymes and have roles in growth or cell cycle control. A hybrid gene results from the deletion of approximately 29.5 kb of sequence between this gene, APOBEC3B, and the adjacent gene APOBEC3A. The breakpoints of the deletion are within the two genes, so the deletion allele is predicted to have the promoter and coding region of APOBEC3A, but the 3' UTR of APOBEC3B. Two transcript variants encoding different isoforms have been found for this gene. [provided by RefSeq, Jul 2012] (NCBI Entrez Gene Database, 9582)

Genes (7):
APOBEC3G, APOBEC3H, APOBEC3C, APOBEC3A, APOBEC3B, AICDA, APOBEC3F
